decreased cell population growth on glycerol carbon source (part 1 of 2)
Schizosaccharomyces pombe, PomBase single-locus phenotype annotations

A vegetative cell population growth phenotype in which cell growth is decreased relative to normal in a medium containing glycerol as the carbon source.

Identifier: FYPO:0000684
Synonyms: decreased vegetative cell growth on glycerol carbon source; reduced cell growth on glycerol carbon source
Parent terms: is a decreased vegetative cell population growth
Child terms with annotated genes: abolished cell population growth on glycerol carbon source (72)

Genes whose perturbation gives this phenotype (656):
- ski2: ski2delta (deletion, cell growth assay) PMID:37787768
- sdh1: sdh1delta (deletion, cell growth assay) PMID:37787768
- tsf1: tsf1delta (deletion, cell growth assay) PMID:27887640
- cox16: cox16delta (deletion, cell growth assay) PMID:27918601
- SPOM_SPAC12B10.01C: hul6-1 (amino_acid_mutation, Not assayed or wild type, cell growth assay) PMID:38272226; hul6delta (deletion, cell growth assay) PMID:38272226
- pld1 (phospholipase D Pld1): pld1delta (deletion, cell growth assay) PMID:37787768
- pas4: pas4delta (deletion, cell growth assay) PMID:37787768
- rbd1: rbd1delta (deletion, cell growth assay) PMID:37787768
- pmp31 (plasma membrane proteolipid Pmp31): pmp31delta (deletion, cell growth assay) PMID:27887640
- paf1: paf1delta (deletion, cell growth assay) PMID:37787768
- img2: img2delta (deletion, cell growth assay) PMID:27918601; img2delta (deletion, cell growth assay) PMID:37787768
- poz1: poz1delta (deletion, cell growth assay) PMID:27887640; poz1delta (deletion, cell growth assay) PMID:27918601; poz1delta (deletion, cell growth assay) PMID:37787768
- erd101: erd101delta (deletion, cell growth assay) PMID:27887640
- fsf1: fsf1delta (deletion, cell growth assay) PMID:37787768
- zuo1: zuo1delta (deletion, cell growth assay) PMID:27918601
- atg1802: atg1802delta (deletion, cell growth assay) PMID:27887640
- gef3: gef3delta (deletion, cell growth assay) PMID:27918601
- rpl1102: rpl1102delta (deletion, cell growth assay) PMID:37787768
- SPOM_SPBPB10D8.06C: ssu3delta (deletion, cell growth assay) PMID:27887640
- SPOM_SPBC23G7.10C: SPBC23G7.10cdelta (deletion, cell growth assay) PMID:37787768
- hst4: hst4delta (deletion, cell growth assay) PMID:37787768
- ago1: ago1delta (deletion, cell growth assay) PMID:27887640
- SPOM_SPBC1A4.04: SPBC1A4.04delta (deletion, cell growth assay) PMID:37787768
- bdc1: bdc1delta (deletion, cell growth assay) PMID:37787768
- sno1: sno1delta (deletion, cell growth assay) PMID:27918601; sno1delta (deletion, cell growth assay) PMID:37787768
- prw1: prw1delta (deletion, cell growth assay) PMID:27887640
- wdr44: wdr44delta (deletion, cell growth assay) PMID:27887640
- frp1: frp1delta (deletion, cell growth assay) PMID:37787768
- his5: his5delta (deletion, cell growth assay) PMID:37787768
- caf1: caf1delta (deletion, cell growth assay) PMID:37787768
- rex3: rex3delta (deletion, cell growth assay) PMID:27887640; rex3delta (deletion, cell growth assay) PMID:27918601; rex3delta (deletion, cell growth assay) PMID:37787768
- SPOM_SPAC18G6.13 (uncharacterized protein): eas1delta (deletion, cell growth assay) PMID:27887640
- acb1 (acyl-coenzyme A binding protein): acb1delta (deletion, cell growth assay) PMID:37787768; acb1delta (deletion, cell growth assay) PMID:35658118
- atp25: atp25delta (deletion, cell growth assay) PMID:27918601
- cum1: cum1delta (deletion, cell growth assay) PMID:37787768
- rcf1: rcf1delta (deletion, cell growth assay) PMID:37787768
- wat1: wat1delta (deletion, cell growth assay) PMID:27918601
- rnf170: rnf170delta (deletion, cell growth assay) PMID:37787768
- mlo3: mlo3delta (deletion, cell growth assay) PMID:27887640; mlo3delta (deletion, cell growth assay) PMID:27918601
- SPOM_SPAP8A3.07C: aro3delta (deletion, cell growth assay) PMID:27887640; aro3delta (deletion, cell growth assay) PMID:27918601; aro3delta (deletion, cell growth assay) PMID:37787768
- php4: php4+ (wild_type, Overexpression, cell growth assay) PMID:38272226
- ste4: ste4delta (deletion, cell growth assay) PMID:27887640
- ppr7: ppr7delta (deletion, cell growth assay) PMID:27887640; ppr7delta (deletion, cell growth assay) PMID:27918601; ppr7delta (deletion, cell growth assay) PMID:37787768
- ekc1: ekc1delta (deletion, cell growth assay) PMID:27918601
- SPOM_SPBC18E5.14C: SPBC18E5.14cdelta (deletion, cell growth assay) PMID:37787768
- ypa1: ypa1delta (deletion, cell growth assay) PMID:37787768
- rpl2102: rpl2102delta (deletion, cell growth assay) PMID:37787768
- yap18 (ENTH/VHS domain protein): yap18delta (deletion, cell growth assay) PMID:37787768
- rps801: rps801delta (deletion, cell growth assay) PMID:37787768
- SPOM_SPAC186.07C (hydroxyacid dehydrogenase): SPAC186.07cdelta (deletion, cell growth assay) PMID:37787768
- mug157: mug157delta (deletion, cell growth assay) PMID:37787768
- nce103 (carbonate dehydratase): nce103delta (deletion, cell growth assay) PMID:37787768
- cdc73: cdc73delta (deletion, cell growth assay) PMID:37787768
- mug178: mug178delta (deletion, cell growth assay) PMID:27887640; mug178delta (deletion, cell growth assay) PMID:37787768
- sdo1: sdo1delta (deletion, cell growth assay) PMID:27887640; sdo1delta (deletion, cell growth assay) PMID:27918601
- arp5: arp5delta (deletion, cell growth assay) PMID:37787768
- mgr2: mgr2delta (deletion, cell growth assay) PMID:27887640; mgr2delta (deletion, cell growth assay) PMID:27918601
- pos5: pos5delta (deletion, cell growth assay) PMID:42024429
- atm1: atm1delta (deletion, cell growth assay) PMID:16306692
- seh1: seh1delta (deletion, cell growth assay) PMID:27887640
- omh6: omh6delta (deletion, cell growth assay) PMID:27887640; omh6delta (deletion, cell growth assay) PMID:37787768
- SPOM_SPAC2H10.01: SPAC2H10.01delta (deletion, cell growth assay) PMID:37787768
- rcr1: rcr1delta (deletion, cell growth assay) PMID:37787768
- mic10: mic10delta (deletion, cell growth assay) PMID:27887640; mic10delta (deletion, cell growth assay) PMID:27918601
- ppk32: ppk32delta (deletion, cell growth assay) PMID:27918601; ppk32delta (deletion, cell growth assay) PMID:37787768
- SPOM_SPCC1919.07: SPCC1919.07delta (deletion, cell growth assay) PMID:27887640
- mme1 (ATP-Mg/Pi carrier protein): mme1delta (deletion, cell growth assay) PMID:27918601
- ccs1: ccs1delta (deletion, cell growth assay) PMID:37787768
- nab3: nab3delta (deletion, cell growth assay) PMID:27887640; nab3delta (deletion, cell growth assay) PMID:27918601
- SPOM_SPAC27E2.11C: SPAC27E2.11cdelta (deletion, cell growth assay) PMID:27918601
- shm2: shm2delta (deletion, cell growth assay) PMID:27887640
- ltv1: ltv1delta (deletion, cell growth assay) PMID:27918601
- SPOM_SPAC7D4.13C: SPAC7D4.13cdelta (deletion, cell growth assay) PMID:37787768
- tsr401: tsr401delta (deletion, cell growth assay) PMID:37787768
- spa2: spa2delta (deletion, cell growth assay) PMID:37787768
- pub1 (HECT-type ubiquitin-protein ligase E3 Pub1): pub1delta (deletion, cell growth assay) PMID:27918601
- apq12: apq12delta (deletion, cell growth assay) PMID:37787768
- rsv2: rsv2delta (deletion, cell growth assay) PMID:37787768
- sdh3: sdh3delta (deletion, cell growth assay) PMID:27918601; sdh3delta (deletion, cell growth assay) PMID:37787768
- coq10: coq10delta (deletion, cell growth assay) PMID:27887640; coq10delta (deletion, cell growth assay) PMID:27918601; coq10delta (deletion, cell growth assay) PMID:37787768
- cul3: cul3delta (deletion, cell growth assay) PMID:27887640
- mde4: mde4delta (deletion, cell growth assay) PMID:37787768
- reb1: reb1delta (deletion, cell growth assay) PMID:27887640; reb1delta (deletion, cell growth assay) PMID:27918601; reb1delta (deletion, cell growth assay) PMID:37787768
- SPOM_SPAC323.04: SPAC323.04delta (deletion, cell growth assay) PMID:27887640
- wee1: wee1delta (deletion, cell growth assay) PMID:27887640
- SPOM_SPBC19G7.04: SPBC19G7.04delta (deletion, cell growth assay) PMID:27887640
- mrf1: mrf1delta (deletion, cell growth assay) PMID:27887640; mrf1delta (deletion, cell growth assay) PMID:27918601; mrf1delta (deletion, cell growth assay) PMID:37787768
- SPOM_SPAC10F6.14C (ABC1 kinase family protein): SPAC10F6.14cdelta (deletion, cell growth assay) PMID:37787768
- rpp102: rpp102delta (deletion, cell growth assay) PMID:37787768
- isu1: isu1delta (deletion, cell growth assay) PMID:37787768
- pyp1: pyp1delta (deletion, cell growth assay) PMID:37787768
- slc1: slc1delta (deletion, cell growth assay) PMID:37787768
- ckb2: ckb2delta (deletion, cell growth assay) PMID:37787768
- SPOM_SPAC5H10.04: SPAC5H10.04delta (deletion, cell growth assay) PMID:27887640; SPAC5H10.04delta (deletion, cell growth assay) PMID:27918601
- his2: his2delta (deletion, cell growth assay) PMID:27918601; his2delta (deletion, cell growth assay) PMID:37787768
- SPOM_SPCC613.03: ssp120delta (deletion, cell growth assay) PMID:37787768
- pex13: pex13delta (deletion, cell growth assay) PMID:37787768
- hip4: hip4delta (deletion, cell growth assay) PMID:37787768
- bun62 (WD repeat-containing protein): bun62delta (deletion, cell growth assay) PMID:27887640; bun62delta (deletion, cell growth assay) PMID:27918601
- gpd1 (glycerol-3-phosphate dehydrogenase Gpd1): gpd1delta (deletion, cell growth assay) PMID:27887640; gpd1delta (deletion, cell growth assay) PMID:37787768
- rqh1: rqh1delta (deletion, cell growth assay) PMID:37787768
- met10: met10delta (deletion, cell growth assay) PMID:27918601; met10delta (deletion, cell growth assay) PMID:37787768
- upf3: upf3delta (deletion, cell growth assay) PMID:27918601
- fpb26: fbp26delta (deletion, cell growth assay) PMID:27918601; fbp26delta (deletion, cell growth assay) PMID:37787768
- mub1: mub1delta (deletion, cell growth assay) PMID:37787768
- spe1: spe1delta (deletion, cell growth assay) PMID:27918601; spe1delta (deletion, cell growth assay) PMID:37787768
- mic26: mic26delta (deletion, cell growth assay) PMID:27887640; mic26delta (deletion, cell growth assay) PMID:27918601
- ptn1: ptn1delta (deletion, cell growth assay) PMID:27887640
- arp8: arp8delta (deletion, cell growth assay) PMID:37787768
- rit1: rit1delta (deletion, cell growth assay) PMID:27887640
- rep2: rep2delta (deletion, cell growth assay) PMID:37787768
- mba1: mba1delta (deletion, cell growth assay) PMID:27887640
- atp12: atp12delta (deletion, cell growth assay) PMID:27887640; atp12delta (deletion, cell growth assay) PMID:27918601
- SPOM_SPCC306.07C: SPCC306.07cdelta (deletion, cell growth assay) PMID:27887640
- SPOM_SPBC19G7.18C: mrx17delta (deletion, cell growth assay) PMID:37787768
- SPOM_SPBC32F12.07C: SPBC32F12.07cdelta (deletion, cell growth assay) PMID:27887640
- abo1: abo1delta (deletion, cell growth assay) PMID:37787768
- mug110: mug110delta (deletion, cell growth assay) PMID:27887640
- cox18: cox18delta (deletion, cell growth assay) PMID:27918601; cox18delta (deletion, cell growth assay) PMID:37787768
- gsk3: gsk3delta (deletion, cell growth assay) PMID:27887640; gsk3delta (deletion, cell growth assay) PMID:37787768
- dbl6: dbl6delta (deletion, cell growth assay) PMID:27887640
- SPOM_SPAC27E2.03C: ola1delta (deletion, cell growth assay) PMID:37787768
- aps1: aps1delta (deletion, cell growth assay) PMID:27887640
- ssu72: ssu72delta (deletion, cell growth assay) PMID:37787768
- emi5: sdh5delta (deletion, cell growth assay) PMID:37787768
- ght5: ght5delta (deletion, cell growth assay) PMID:37787768
- pzh1 (serine/threonine protein phosphatase Pzh1): pzh1delta (deletion, cell growth assay) PMID:27918601
- cox13: cox13delta (deletion, cell growth assay) PMID:37787768
- bot1: bot1delta (deletion, cell growth assay) PMID:27918601; bot1delta (deletion, cell growth assay) PMID:37787768
- shy1: shy1delta (deletion, cell growth assay) PMID:27887640; shy1delta (deletion, cell growth assay) PMID:27918601; shy1delta (deletion, cell growth assay) PMID:37787768; 1 more
- atp7 (F0-ATPase subunit D): atp7delta (deletion, cell growth assay) PMID:27918601; atp7delta (deletion, cell growth assay) PMID:37787768
- zrg17: zrg17delta (deletion, cell growth assay) PMID:37787768
- nup60: nup60delta (deletion, cell growth assay) PMID:27887640
- dcd1: dcd1delta (deletion, cell growth assay) PMID:37787768
- dis2: dis2delta (deletion, cell growth assay) PMID:37787768
- SPOM_SPBC23G7.14: SPBC23G7.14delta (deletion, cell growth assay) PMID:37787768
- mug161: mug161delta (deletion, cell growth assay) PMID:27887640; mug161delta (deletion, cell growth assay) PMID:37787768
- tim11: tim11delta (deletion, cell growth assay) PMID:27887640; tim11delta (deletion, cell growth assay) PMID:27918601; tim11delta (deletion, cell growth assay) PMID:37787768
- mti2: mti2delta (deletion, cell growth assay) PMID:40427588; mti2delta (deletion, cell growth assay) PMID:31350787; mti2delta-insertion (partial_amino_acid_deletion, Knockdown, cell growth assay) PMID:40427588
- air1 (TRAMP complex zinc knuckle subunit Air1): air1delta (deletion, cell growth assay) PMID:37787768
- spp27: spp27delta (deletion, cell growth assay) PMID:37787768
- ura5: ura5delta (deletion, cell growth assay) PMID:37787768
- arp42: arp42delta (deletion, cell growth assay) PMID:27887640; arp42delta (deletion, cell growth assay) PMID:27918601
- atg43: atg43delta (deletion, cell growth assay) PMID:37787768
- fil1 (zf-GATA type transcription factor): fil1delta (deletion, cell growth assay) PMID:27918601; fil1delta (deletion, cell growth assay) PMID:37787768
- mug113: mug113delta (deletion, cell growth assay) PMID:27887640; mug113delta (deletion, cell growth assay) PMID:37787768
- pck1: pck1delta (deletion, cell growth assay) PMID:27918601; pck1delta (deletion, cell growth assay) PMID:37787768
- zrt1: zrt1delta (deletion, cell growth assay) PMID:37787768
- coa1 (cytochrome oxidase complex assembly protein coa1): coa1delta (deletion, cell growth assay) PMID:27918601; coa1delta (deletion, cell growth assay) PMID:37787768
- SPOM_SPBC1289.14: SPBC1289.14delta (deletion, cell growth assay) PMID:27887640
- bop1: bop1delta (deletion, cell growth assay) PMID:37787768
- rpp202: rpp202delta (deletion, cell growth assay) PMID:37787768
- atp2: atp2delta (deletion, cell growth assay) PMID:27918601; atp2-R4-3 (amino_acid_mutation, Not assayed or wild type, cell growth assay) PMID:1831760
- lys4: lys4delta (deletion, cell growth assay) PMID:37787768
- pof12 (F-box protein Pof12): pof12delta (deletion, cell growth assay) PMID:37787768
- msy2: msy2delta (deletion, cell growth assay) PMID:27918601
- deg1: deg1delta (deletion, cell growth assay) PMID:27887640; deg1delta (deletion, cell growth assay) PMID:27918601
- prt1: prt1delta (deletion, cell growth assay) PMID:37787768
- sco1: sco1delta (deletion, cell growth assay) PMID:27887640; sco1delta (deletion, cell growth assay) PMID:27918601
- cox19 (Cu chaperone): cox19delta (deletion, cell growth assay) PMID:37787768
- pex11: pex11delta (deletion, cell growth assay) PMID:37787768
- snz1: snz1delta (deletion, cell growth assay) PMID:27918601
- elp6: elp6delta (deletion, cell growth assay) PMID:27918601
- rst2: rst2delta (deletion, cell growth assay) PMID:27918601; rst2delta (deletion, cell growth assay) PMID:11739717
- arp10 (actin-like protein Arp10): arp10delta (deletion, cell growth assay) PMID:27887640
- new20: new20delta (deletion, cell growth assay) PMID:37787768
- ght8: ght8delta (deletion, cell growth assay) PMID:37787768
- ade9: ade9delta (deletion, cell growth assay) PMID:37787768
- trx2: trx2delta (deletion, cell growth assay) PMID:27887640; trx2delta (deletion, cell growth assay) PMID:27918601; trx2delta (deletion, cell growth assay) PMID:37787768
- hip3: hip3delta (deletion, cell growth assay) PMID:37787768
- mim1: mim1delta (deletion, cell growth assay) PMID:37787768
- SPOM_SPBC1E8.02: SPBC1E8.02delta (deletion, cell growth assay) PMID:27887640
- atp3: atp3-R282C (amino_acid_mutation, Not assayed or wild type, cell growth assay) PMID:41068765
- mid1: mid1delta (deletion, cell growth assay) PMID:27887640; mid1delta (deletion, cell growth assay) PMID:27918601; mid1delta (deletion, cell growth assay) PMID:37787768
- yta12: yta12delta (deletion, cell growth assay) PMID:27918601; yta12delta (deletion, cell growth assay) PMID:37787768; yta12delta (deletion, cell growth assay) PMID:21354177
- trm734: trm734delta (deletion, cell growth assay) PMID:27918601; trm734delta (deletion, cell growth assay) PMID:37787768
- SPOM_SPBPB2B2.14C: SPBPB2B2.14cdelta (deletion, cell growth assay) PMID:37787768
- mgr3: mgr3delta (deletion, cell growth assay) PMID:27918601
- ght1: ght1delta (deletion, cell growth assay) PMID:27918601
- art1: art1delta (deletion, cell growth assay) PMID:37787768
- SPOM_SPNCRNA.1559: SPNCRNA.1559+ (wild_type, Overexpression, cell growth assay) PMID:34984977
- SPOM_SPBC651.04: SPBC651.04delta (deletion, cell growth assay) PMID:37787768
- exg1: exg1delta (deletion, cell growth assay) PMID:37787768
- fbh1: fbh1delta (deletion, cell growth assay) PMID:27887640
- jnm1: jnm1delta (deletion, cell growth assay) PMID:37787768
- mrt4: mrt4delta (deletion, cell growth assay) PMID:27887640
- srm1: srm1delta (deletion, cell growth assay) PMID:37787768
- lat1: lat1delta (deletion, cell growth assay) PMID:37787768
- cbp7: cbp7delta (deletion, cell growth assay) PMID:27887640
- rad31: rad31delta (deletion, cell growth assay) PMID:27918601
- ndi1: ndi1delta (deletion, cell growth assay) PMID:27887640; ndi1delta (deletion, cell growth assay) PMID:27918601; ndi1delta (deletion, cell growth assay) PMID:37787768; 1 more
- erv29: erv29delta (deletion, cell growth assay) PMID:27918601
- amf1: amf1delta (deletion, cell growth assay) PMID:27887640
- dbp7: dbp7delta (deletion, cell growth assay) PMID:27887640; dbp7delta (deletion, cell growth assay) PMID:37787768
- SPOM_SPBC18E5.08: SPBC18E5.08delta (deletion, cell growth assay) PMID:37787768
- ctf1: ctf1delta (deletion, cell growth assay) PMID:37787768
- cys11: cys11delta (deletion, cell growth assay) PMID:27887640; cys11delta (deletion, cell growth assay) PMID:37787768
- SPOM_SPBC1778.03C: SPBC1778.03cdelta (deletion, cell growth assay) PMID:27918601
- emc3: emc3delta (deletion, cell growth assay) PMID:37787768
- cbp3: cbp3delta (deletion, cell growth assay) PMID:27918601; cbp3delta (deletion, cell growth assay) PMID:37787768
- cbs2: cbs2delta (deletion, cell growth assay) PMID:27918601; cbs2delta (deletion, cell growth assay) PMID:37787768; cbs2delta (deletion, cell growth assay) PMID:22140232
- ssn6 (transcriptional corepressor Ssn6): ssn6delta (deletion, cell growth assay) PMID:37787768
- srx1: srx1delta (deletion, cell growth assay) PMID:27887640
- ppr1 (PPR repeat-containing protein Ppr1): ppr1delta (deletion, cell growth assay) PMID:37787768
- rrf1: rrf1delta (deletion, cell growth assay) PMID:27887640; rrf1delta (deletion, cell growth assay) PMID:27918601; rrf1delta (deletion, cell growth assay) PMID:37787768
- raf1: raf1delta (deletion, cell growth assay) PMID:37787768
- toe1: toe1delta (deletion, cell growth assay) PMID:37787768
- isp6: isp6delta (deletion, cell growth assay) PMID:27887640; isp6delta (deletion, cell growth assay) PMID:27918601; isp6delta (deletion, cell growth assay) PMID:37787768
- ept1: ept1delta (deletion, cell growth assay) PMID:27918601
- mic60 (MICOS complex subunit Mic60): mic60delta (deletion, cell growth assay) PMID:27887640; mic60delta (deletion, cell growth assay) PMID:37787768
- cyc2 (cytochrome c-heme-linkage protein Cyc2): cyc2delta (deletion, cell growth assay) PMID:27887640; cyc2delta (deletion, cell growth assay) PMID:27918601; cyc2delta (deletion, cell growth assay) PMID:37787768
- atg44: atg44delta (deletion, cell growth assay) PMID:27887640; atg44delta (deletion, cell growth assay) PMID:37787768
- cox12: cox12delta (deletion, cell growth assay) PMID:37787768
- oxa101: oxa101delta (deletion, cell growth assay) PMID:27887640
- nep2: nep2delta (deletion, cell growth assay) PMID:27918601
- med10: med10delta (deletion, cell growth assay) PMID:27918601
- fbp1: fbp1delta (deletion, cell growth assay) PMID:27887640; fbp1delta (deletion, cell growth assay) PMID:27918601; fbp1delta (deletion, cell growth assay) PMID:37787768
- SPOM_SPAC4G8.08: mrs4delta (deletion, cell growth assay) PMID:37787768
- ppk14 (serine/threonine protein kinase Ppk14): ppk14delta (deletion, cell growth assay) PMID:27918601; ppk14delta (deletion, cell growth assay) PMID:37787768
- tps2: tps2delta (deletion, cell growth assay) PMID:37787768
- rpm2: rpm2delta (deletion, cell growth assay) PMID:27918601; rpm2delta (deletion, cell growth assay) PMID:18304578
- pik3: pik3delta (deletion, cell growth assay) PMID:27918601; pik3delta (deletion, cell growth assay) PMID:37787768
- dhm1: dhm1delta (deletion, cell growth assay) PMID:37787768
- mrpl39: mrpl39delta (deletion, cell growth assay) PMID:27887640; mrpl39delta (deletion, cell growth assay) PMID:27918601; mrpl39delta (deletion, cell growth assay) PMID:37787768
- efm6: efm6delta (deletion, cell growth assay) PMID:27887640
- cho2: cho2delta (deletion, cell growth assay) PMID:27918601; cho2delta (deletion, cell growth assay) PMID:37787768
- pet127: pet127delta (deletion, cell growth assay) PMID:17292401
- atp1: atp1delta (deletion, cell growth assay) PMID:27918601
- fkh2 (DNA-binding forkhead transcription factor Fkh2): fkh2delta (deletion, cell growth assay) PMID:27887640
- ctr6: ctr6delta (deletion, cell growth assay) PMID:37787768
- ctp1: ctp1delta (deletion, cell growth assay) PMID:37787768
- plb1: plb1delta (deletion, cell growth assay) PMID:27887640; plb1delta (deletion, cell growth assay) PMID:37787768
- hhy1: hhy1delta (deletion, cell growth assay) PMID:37787768
- fic1 (contractile ring-membrane anchor Fic1): fic1delta (deletion, cell growth assay) PMID:27887640
- vps66: vps66delta (deletion, cell growth assay) PMID:37787768
- cul4: cul4delta (deletion, cell growth assay) PMID:37787768
- ilv5: ilv5delta (deletion, cell growth assay) PMID:37787768
- tts1: tts1delta (deletion, cell growth assay) PMID:27887640
- hrp1 (CENP-A chaperone, CHD family Hrp1): hrp1delta (deletion, cell growth assay) PMID:37787768
- mst2: mst2delta (deletion, cell growth assay) PMID:27887640
- uge1 (UDP-glucose 4-epimerase Uge1): uge1delta (deletion, cell growth assay) PMID:27918601
- amk2: amk2delta (deletion, cell growth assay) PMID:27918601; amk2delta (deletion, cell growth assay) PMID:37787768
- spt6: spt6delta (deletion, cell growth assay) PMID:37787768
- sck1: sck1delta (deletion, cell growth assay) PMID:27887640
- ctr4: ctr4delta (deletion, cell growth assay) PMID:37787768
- ura1: ura1delta (deletion, cell growth assay) PMID:37787768
- ppa2: ppa2delta (deletion, cell growth assay) PMID:27918601
- def1: def1delta (deletion, cell growth assay) PMID:27887640
- rbd3: rbd3delta (deletion, cell growth assay) PMID:27918601
- vps901: vps901delta (deletion, cell growth assay) PMID:37787768
- dbl2: dbl2delta (deletion, cell growth assay) PMID:27887640; dbl2delta (deletion, cell growth assay) PMID:37787768
- mtl16: mtl16delta (deletion, cell growth assay) PMID:27918601; mtl16delta (deletion, cell growth assay) PMID:37787768
- cox4 (cytochrome c oxidase subunit IV): cox4delta (deletion, cell growth assay) PMID:27887640; cox4delta (deletion, cell growth assay) PMID:27918601; cox4delta (deletion, cell growth assay) PMID:37787768
- for3: for3delta (deletion, cell growth assay) PMID:27918601
- leu1: leu1delta (deletion, cell growth assay) PMID:27887640; leu1delta (deletion, cell growth assay) PMID:27918601; leu1delta (deletion, cell growth assay) PMID:37787768
- SPOM_SPBC2A9.02: SPBC2A9.02delta (deletion, cell growth assay) PMID:27887640
- cdd1: cdd1delta (deletion, cell growth assay) PMID:27887640
- tom7: tom7delta (deletion, cell growth assay) PMID:27918601
- arg5: arg5delta (deletion, cell growth assay) PMID:27918601
- mcp7: mcp7delta (deletion, cell growth assay) PMID:27887640
- sgp1: sgp1delta (deletion, cell growth assay) PMID:27918601; sgp1delta (deletion, cell growth assay) PMID:37787768
- ilv1: ilv1delta (deletion, cell growth assay) PMID:37787768
- php5: php5delta (deletion, cell growth assay) PMID:27918601; php5delta (deletion, cell growth assay) PMID:9372932
- SPOM_SPAC17A2.10C: SPAC17A2.10cdelta (deletion, cell growth assay) PMID:37787768
- SPOM_SPAC3C7.13C: SPAC3C7.13cdelta (deletion, cell growth assay) PMID:37787768
- fft3: fft3delta (deletion, cell growth assay) PMID:37787768
- cox17 (cytochrome C oxidase copper chaperone Cox17): cox17delta (deletion, cell growth assay) PMID:37787768
- atd1: atd1delta (deletion, cell growth assay) PMID:27918601
- tor1: tor1delta (deletion, cell growth assay) PMID:27887640; tor1delta (deletion, cell growth assay) PMID:27918601
- SPOM_SPCC584.03C: SPCC584.03cdelta (deletion, cell growth assay) PMID:27887640
- rdl2: rdl2delta (deletion, cell growth assay) PMID:27918601; rdl2delta (deletion, cell growth assay) PMID:37787768
- SPOM_SPBC365.16: SPBC365.16delta (deletion, cell growth assay) PMID:37787768
- SPOM_SPAC630.04C: SPAC630.04cdelta (deletion, cell growth assay) PMID:27887640
- yam8: yam8delta (deletion, cell growth assay) PMID:27918601; yam8delta (deletion, cell growth assay) PMID:37787768
- ppr3: ppr3delta (deletion, cell growth assay) PMID:37787768
- yip3: yip3delta (deletion, cell growth assay) PMID:37787768
- aim21: aim21delta (deletion, cell growth assay) PMID:37787768
- SPOM_SPAC4G8.04: SPAC4G8.04delta (deletion, cell growth assay) PMID:37787768
- urk1: urk1delta (deletion, cell growth assay) PMID:27887640
- mpa1: mpa1delta (deletion, cell growth assay) PMID:37787768; mpa1delta (deletion, cell growth assay) PMID:28334955
- ppr4: ppr4delta (deletion, cell growth assay) PMID:27918601
- mpg2: mpg2delta (deletion, cell growth assay) PMID:37787768
- opi10: opi10delta (deletion, cell growth assay) PMID:24768994
- nab2: nab2delta (deletion, cell growth assay) PMID:27887640; nab2delta (deletion, cell growth assay) PMID:37787768
- tpp1: tpp1delta (deletion, cell growth assay) PMID:27918601; tpp1delta (deletion, cell growth assay) PMID:37787768
- coq5 (C-methytransferase): coq5delta (deletion, cell growth assay) PMID:27887640; coq5delta (deletion, cell growth assay) PMID:27918601
- alg6: alg6delta (deletion, cell growth assay) PMID:37787768
- gpa1: gpa1delta (deletion, cell growth assay) PMID:37787768
- bun107 (WD repeat-containing protein): bun107delta (deletion, cell growth assay) PMID:27918601
- cyp9: cyp9delta (deletion, cell growth assay) PMID:37787768
- tac1: tac1delta (deletion, cell growth assay) PMID:37787768
- ptc4 (mitochondrial serine/threonine protein phosphatase PP2C catalytic subunit Ptc4): ptc4delta (deletion, cell growth assay) PMID:37787768
- ckk2: ckk2delta (deletion, cell growth assay) PMID:37787768
- car2: car2delta (deletion, cell growth assay) PMID:27887640
- SPOM_SPAC1B3.01C: SPAC1B3.01cdelta (deletion, cell growth assay) PMID:27887640; SPAC1B3.01cdelta (deletion, cell growth assay) PMID:27918601
- elp2 (elongator complex subunit Elp2): elp2delta (deletion, cell growth assay) PMID:27918601; elp2delta (deletion, cell growth assay) PMID:37787768
- ath1: ath1delta (deletion, cell growth assay) PMID:27918601; ath1delta (deletion, cell growth assay) PMID:37787768
- ubx4: ubx4delta (deletion, cell growth assay) PMID:27887640
- ayr1: ayr1delta (deletion, cell growth assay) PMID:27887640
- gpx1: gpx1delta (deletion, cell growth assay) PMID:27918601
- myo1: myo1delta (deletion, cell growth assay) PMID:27918601
- mtg1 (GTPase Mtg1): mtg1delta (deletion, cell growth assay) PMID:27887640; mtg1delta (deletion, cell growth assay) PMID:27918601; mtg1delta (deletion, cell growth assay) PMID:37787768
- hem25: hem25delta (deletion, cell growth assay) PMID:27887640
- SPOM_SPNCRNA.452: SPNCRNA.452+ (wild_type, Overexpression, cell growth assay) PMID:34984977
- vps32: vps32delta (deletion, cell growth assay) PMID:27918601
- nht1: nht1delta (deletion, cell growth assay) PMID:37787768
- rti1: rti1delta (deletion, cell growth assay) PMID:37787768
- tam6 (protein tam6): dmo2delta (deletion, cell growth assay) PMID:37787768
- eme1: eme1delta (deletion, cell growth assay) PMID:37787768
- rsc4: rsc4delta (deletion, cell growth assay) PMID:37787768
- abc3 (multi drug resistance-associated protein abc3): abc3delta (deletion, cell growth assay) PMID:19915076
- kgd1: kgd1delta (deletion, cell growth assay) PMID:27887640; kgd1delta (deletion, cell growth assay) PMID:27918601; kgd1delta (deletion, cell growth assay) PMID:37787768
- emp46: emp43delta (deletion, cell growth assay) PMID:37787768
- pex1: pex1delta (deletion, cell growth assay) PMID:37787768
- prt2: prt2delta (deletion, cell growth assay) PMID:27887640
- dar2: dar2delta (deletion, cell growth assay) PMID:27887640; dar2delta (deletion, cell growth assay) PMID:27918601
- SPOM_SPAC1399.02: SPAC1399.02delta (deletion, cell growth assay) PMID:27918601
- gep3: gep3delta (deletion, cell growth assay) PMID:27887640; gep3delta (deletion, cell growth assay) PMID:27918601; gep3delta (deletion, cell growth assay) PMID:37787768
- apl4: apl4delta (deletion, cell growth assay) PMID:37787768
- rgf1: rgf1delta (deletion, cell growth assay) PMID:27887640; rgf1delta (deletion, cell growth assay) PMID:27918601
- rpl35A02: rpl35A02delta (deletion, cell growth assay) PMID:27887640
- fmt1: fmt1delta (deletion, cell growth assay) PMID:37787768
- lon1: lon1delta (deletion, cell growth assay) PMID:27887640; lon1delta (deletion, cell growth assay) PMID:27918601; lon1delta (deletion, cell growth assay) PMID:37787768; 1 more
